Organism: Mus musculus
Source: Mouse Genome Informatics, Mammalian Phenotype annotations of single-gene genotypes

Genes whose perturbation gives this phenotype (1):
- Cdk20 (cyclin dependent kinase 20): Cdk20<tm1.1Jegg>/Cdk20<tm1.1Jegg> PMID:28817564

Further genes annotated to more specific terms (16):
- Pierce2 (piercer of microtubule wall 2)
- Dnah11 (dynein, axonemal, heavy chain 11)
- Pkd1 (polycystin 1, transient receptor potential channel interacting)
- Cfap45 (cilia and flagella associated protein 45)
- Mks1 (MKS transition zone complex subunit 1)
- Odad4 (outer dynein arm complex subunit 4)
- Noto (notochord homeobox)
- Pierce1 (piercer of microtubule wall 1)
- Bicc1 (BicC family RNA binding protein 1)
- Dnaaf11 (dynein axonemal assembly factor 11)
- Foxj1 (forkhead box J1)
- Cimap3 (ciliary microtubule associated protein 3)
- Ift46 (intraflagellar transport 46)
- Kif3a (kinesin family member 3A)
- Invs (inversin)
- Clxn (calaxin)

Phenotype: abnormal primary cilium physiology
any functional anomaly of a cilium found on many different cell types that is typically present in a single copy per cell; a primary cilium may have a variable array of axonemal microtubules and may or may not contain molecular motors
Identifier: MP:0013210
Parent terms: is a abnormal cilium physiology
Child terms with annotated genes: abnormal motile primary cilium physiology (15); abnormal nonmotile primary cilium physiology (1)
